Gene list: Centriolar satellite
Species: Homo sapiens
Database: Enrichr library Jensen COMPARTMENTS
Set type: proteins located in a subcellular compartment
Resource: http://compartments.jensenlab.org/

Genes (25):
ALDOB, PAX2, CCDC14, CEP72, KRT18, CCDC13, PCM1, EXOC7, BBS9, SPAG5, SDCCAG8, CFAP263, HOOK3, KIAA0753, CEP20, ZMYND10, OFD1, BBS4, PIBF1, PCNT, C2CD3, PARD6A, FLOT1, SSX2IP, CEP131
